Organism: Homo sapiens
Source: Enrichr library BioPlex 2017
Set type: proteins that physically interact with the named protein or belong to its complex
Resource: http://bioplex.hms.harvard.edu/

Genes (10):
CDC42EP4 MRPL12 RGS3 SEPTIN1 SEPTIN10 SEPTIN12 SEPTIN2 SEPTIN3 SEPTIN6 SEPTIN7

Gene list: SEPT8
